# tgf

Organism: Homo sapiens
Source: Harmonizome dataset GeneRIF Biological Term Annotations
Set type: biological term
Association: gene-biological term associations from literature-supported statements describing functions of genes
Measurement: association by literature curation

Genes (40):
- FOS (Fos proto-oncogene, AP-1 transcription factor subunit)
- JUN (Jun proto-oncogene, AP-1 transcription factor subunit)
- BAMBI (BMP and activin membrane bound inhibitor)
- OMD (osteomodulin)
- BAX (BCL2 associated X, apoptosis regulator)
- TGFB2 (transforming growth factor beta 2)
- SERPINB7 (serpin family B member 7)
- ERBB2 (erb-b2 receptor tyrosine kinase 2)
- F3 (coagulation factor III, tissue factor)
- WEE1 (WEE1 G2 checkpoint kinase)
- TGFBR1 (transforming growth factor beta receptor 1)
- ACTG2 (actin gamma 2, smooth muscle)
- AGTR1 (angiotensin II receptor type 1)
- SMAD4 (SMAD family member 4)
- SST (somatostatin)
- GPER1 (G protein-coupled estrogen receptor 1)
- SERPINE1 (serpin family E member 1)
- ID1 (inhibitor of DNA binding 1)
- TP63 (tumor protein p63)
- FOXP3 (forkhead box P3)
- ESR1 (estrogen receptor 1)
- EGF (epidermal growth factor)
- CCL20 (C-C motif chemokine ligand 20)
- GDF15 (growth differentiation factor 15)
- PEPD (peptidase D)
- ENG (endoglin)
- IL10 (interleukin 10)
- TGFBR3 (transforming growth factor beta receptor 3)
- THBS1 (thrombospondin 1)
- TNF (tumor necrosis factor)
- APP (amyloid beta precursor protein)
- KLF6 (KLF transcription factor 6)
- FBN1 (fibrillin 1)
- TGFB1 (transforming growth factor beta 1)
- TGFA (transforming growth factor alpha)
- HBEGF (heparin binding EGF like growth factor)
- CASP1 (caspase 1)
- PPARG (peroxisome proliferator activated receptor gamma)
- IL6 (interleukin 6)
- TGFBR2 (transforming growth factor beta receptor 2)
